Set: regulation of proteasomal protein catabolic process
Species: Homo sapiens
Database: Harmonizome dataset GO Biological Process Annotations 2025
Description: Any process that modulates the rate, frequency, or extent of the chemical reactions and pathways resulting in the breakdown of a protein or peptide by hydrolysis of its peptide bonds that is mediated by the proteasome. (Gene Ontology, GO_0061136)
Link: http://amigo.geneontology.org/amigo/term/GO:0061136
Set type: biological process
Association: gene-biological process associations from curated gene annotations
Measurement: association by literature curation

Genes (57):
TMF1, KCNE2, PSMD14, PSME1, MARCHF7, UFL1, PRKCA, GPX1, TMTC3, NUDT15, PINK1, PSME3, DESI2, OSBPL7, APOE, HERPUD1, PSMC3, GABARAPL2, GNA12, BAG2, XPO1, F8A1, ALAD, FBXW7, OPHN1,
USP14, PSMC5, PRKN, UBB, LAMP3, PSME3IP1, UCHL5, NUPR1, PSMF1, TREM2, PSMC6, DNAAF4, DAB2IP, RAD23B, PRKCG, HSP90AB1, ECSCR, ARAF, COMMD1, FMR1, RAD23A, FOXF2, ZNF418, RHBDF1, PKD1,
PSMC2, NEURL3, PSME2, GLMN, UBQLN4, DDRGK1, USP19
